Organism: Homo sapiens
Source: Harmonizome dataset GeneRIF Biological Term Annotations
Set type: biological term
Association: gene-biological term associations from literature-supported statements describing functions of genes
Measurement: association by literature curation

Genes (2202):
SERPINE1, GNE, KCTD18, SPTLC2, FBXO32, ATXN2, MUSK, CDK2AP1, FANCA, ARHGAP29, SNAI1, CD274, TRIM11, S100B, ADAM8, ENTPD6, FCGR2A, CD248, MSR1, PRDX3, SLC25A35, IL7R, GSK3A, DRD3, EEF1A1,
MTM1, PPL, CRYAA, PXN, COL4A4, SFRP4, MET, CCL2, CSF1, MESTIT1, PAK1, HECTD3, SERPINH1, SLC19A1, EPOR, ETHE1, YWHAH, AKT2, DEFA3, TALDO1, POLR1G, SPOCK2, PVR, NDOR1, RIPK2,
ABCC8, IFNB1, NRG2, SPINT1, NCF2, KIR2DL1, PLA2G6, MTCH1, HLA-A, IDH2, SLC25A36, UCP1, SLC12A6, PTCH1, TINF2, IFNG, GAA, CYP24A1, SMAD4, HRH4, GHRL, WRN, KRT71, ARMS2, ADAR,
SPTA1, F12, APBB1, COBL, UNC13D, DNMT1, CTSC, MYOC, SOCS1, EVC, SLC2A4, PKD1, AKT1, CD81, WDR62, THOP1, AARS1, PER3, SOX2, CTNNA1, LHX3, ADAM10, CXCR6, PGR, CPT1B,
PGK1, RNU4ATAC, CAMTA1, PLK1, POLA1, PKHD1, IL7, FOXF1, FSCN1P1, CALM1, MIR487B, MSL3, VCP, BCAM, SNCAIP, IFNL3, GSDMB, IL6, LYN, SCN1A, TH, ZP2, PIK3R1, IL13RA2, TFAM,
SLC28A3, DLG5, MTRR, MYBPC3, NDST1, MECOM, TNFRSF12A, KLF15, CLDN3, FH, BACE1, HBD, SLC25A5, VCL, CYBA, TLR2, NOTCH1, ZYX, DENND5A, CLIC1, KIT, TAGLN, KCNH1, FLT4, CD99,
TSG101, GPX3, KLRC1, RPS27, INS, BBS1, FANCD2, KRT1, H1-2, TYRP1, PLEK, BRD4, SCNN1B, CXCL8, KRT10, DIO3, ITGAV, CSF1R, SLC25A13, GJA1, SLC25A23, CTNNA3, EPHB4, SCNN1G, SCGB1A1,
IRS1, ENG, EMB, S100A8, LEPQTL1, MIR199B, GHRH, TSEN54, IL23R, NRG1, PTGER2, DPYD, ASF1B, TMBIM4, PDHA2, MIF, SNX17, BRD3, SLC6A8, IL3RA, MIR30A, DCK, HIF1A, HEXA, KRT14,
G6PC3, HSD11B1, SRRT, LEP, MME, BOLA1, AGL, MMP26, DAZ1, STXBP2, CITED1, CXCL10, PHF1, ZNF630, ERG, TGFBI, MUTYH, CACNA1F, GSTM3, SST, GLI3, FXYD2, CLDN1, KCNE2, CTNNBIP1,
MAPK1, LSM8, STK25, MKI67, MX1, CYP3A4, LYRM9, CREB1, SELENOW, CBX3, SMG6, TK2, GNRHR, AGER, MTNR1A, HFE, PTGER4, MECP2, IL2RA, FRAS1, PLAU, ABI3BP, PNKP, SEC63, PLAT,
ENPP1, SCGB2A1, PPARGC1A, IHH, MYO7A, ROCK1, CDKL5, SLC25A46, SRSF1, ANO5, CDH1, CASP8, SOX10, DEFA4, EXO1, MMP9, SLC24A5, TRPV1, RAB7A, GATAD2B, KITLG, OLIG2, ENPP2, PAFAH2, ALDH1A1,
SMAD3, EMP1, MIR210, SP1, MIR34A, KDM1A, KCNQ1, EBF1, APOL1, NR2F2, FYN, SLC12A2, WASF2, SECISBP2, CASP7, CYP26B1, RAD51, MIP, SPRY3, MAPK8, GPC3, MBP, POR, RHD, H3-3A,
HCRTR2, MID1, TIMP2, MSL1, F2, GALC, BSCL2, GDF5, KRT6B, EIF1AX, HOXD10, SLC11A2, DAZ4, FOXE3, HLA-DRB1, PRDX6, SLC26A5, ITGA8, TNFRSF13B, PPP3CC, PCDH10, CD300LD, CD2AP, HLA-DQB1, CD300LF,
TPI1, SEPTIN7, POPDC1, F2RL1, LACRT, LOXL2, ERCC5, MEIS3, SLC11A1, CYP2A, ITGA4, EWSR1, F8, CXCR4, GALT, PTPN7, KRT6A, MIR200A, APOA2, TCF21, SHANK3, SP4, COCH, SALL4, MIR494,
RECQL4, ACVRL1, APOA1, ANKRD30A, YAP1, DDX3Y, IL4R, ITGB3, RAG2, ITGAM, PTCRA, TGFB1, ERCC1, IL2, IFNLR1, ALPL, MTR, SLC25A12, DDB1, NTRK1, IL1R1, AGTR2, SLC25A43, LOX, DRD2,
CDC25C, TRIM63, RPGRIP1L, MTHFR, CRYAB, HP, TLR5, IL6ST, IGFBP3, MAPK9, POMC, TNFSF13, PIK3CA, FBN1, GATA1, KAT8, FTH1, CRYGD, TSHZ2, SHOX, EDA, HTRA1, GLRA1, TNNT2, NFIC,
SCN4A, KDM4A, IGH, ABCB4, SUMF1, CHRNA7, DISC1, PTTG1, SLC25A32, HRH1, GPX4, H1-5, KDM6A, GBP2, SOX11, KRT5, HAMP, ANXA13, SUMO1, ROGDI, SMARCB1, HADH, FEN1, NOTCH4, PRMT1,
PRKCQ, RXFP3, CCNH, MIR145, GUCY2D, HCK, KCNH7, BCL11B, PPP3CB, ANGPT1, ATRX, ENO2, TF, ATXN3, CYP2C9, XPC, PRNP, ACVR1, TGM2, OFD1, ATR, NOS3, FBXW7, PTGER3, TMPRSS15,
H1-8, VEGFA, KAT2A, SS18, NOX4, MARVELD2, CIITA, TCEAL4, ATP7B, MIR143, MIR211, GABRG3, ITPR1, SERPINB7, KRT18, DCAF6, BMP1, CARM1, MYH9, LCP2, RFX7, TAS2R38, APTX, TERC, ERBB4,
KCNJ2, SERPINB5, PDGFD, ALDH3A2, KIR2DL4, CDH23, COL9A3, MC1R, PLA2G7, RAB6B, GUCA1A, KCNQ3, FREM1, WASHC5, CYP3A5, FOXO1, INSIG2, ETV6, CD163, HRAS, BCL11A, MMP13, TMPRSS6, XIAP, TLR1,
CDKN2B, APOBEC3G, ADAM17, ERBB3, S100A11, BRCA2, SEPTIN1, REST, IL10RB, CXXC1, PPARG, FXR1, PIM1, MC4R, SCARB1, SP100, COLEC12, PARK7, ST14, MMAB, CYBB, ALDH1A2, CHD7, SIGLEC14, JAK3,
MT-ND1, PINK1, EXT1, PRDX2, VLDLR, TLR9, IL12A, SLC7A9, KMT2D, RECQL5, FAT1, FLG, WNT5A, CHN1, NGB, SLC25A47, FCGR2B, LOXL4, NPC1, SPINK5, EPO, ITGB7, MEIS2, MMP1, ATM,
TLR4, B2M, NR4A3, MAGI3, CUL2, SLC27A3, AQP3, CXCR1, TRIM5, IGFBP7, IL18, HNF1A, MSL2, TGFBR2, PRSS50, HPN, JMJD1C, TRB, AKR1C3, HABP4, ERCC2, CXCL9, CST3, F2RL2, BDH1,
NAT2, FOLH1, FOXM1, UBR1, CD2, TPH1, FCER2, DAZ2, SOX4, PON1, COMT, NEB, B3GLCT, TTF1, RETN, SLC35D1, DEFB1, ABCG2, CLDN4, RBM20, SNRNP70, BEX1, ING1, POLB, MICA,
AR, C1QA, CCM2, TRPV4, SLC38A3, LAMB3, SLC25A25, CXCL12, KLF1, SLC26A3, HLA-DRB4, CYP4F2, RNF4, IGF1, WASF3, ID1, CYP19A1, CLN6, PLAUR, PRKN, WIF1, MASP2, BMP4, CDH3, OTC,
ACHE, NOD1, NCR1, THRB, NAMPT, ENO1, NF1, CUBN, CCN4, ADIPOQ, GSTM1, IL1A, PSMD9, CD46, NR1I2, EDA2R, STAR, GLS, CDX1, SCN9A, MIR196B, RHO, PTGES, SERPINC1, ITGA6,
HYLS1, CX3CR1, KIR3DL2, GCRG224, IFNAR2, USP2, PEPD, F9, IGFBP1, SCNN1A, GRIN2A, DDAH1, SBDS, RAB6A, PGF, NRG4, FMR1, PKNOX1, CHUK, VAPB, HMGA1, LHCGR, FCGR1A, ADGRE5, SOD1,
IL4, SMAD2, RAG1, PKD2, HBA2, PAX6, SMN2, AKAP12, FOXO3, FUS, OLR1, GPBAR1, NCF1, NIPBL, EDAR, PYY, MIR129-1, RYR1, SLC25A42, TACR2, FAM3C, NHERF1, CCDC88C, MYO15A, PDCD10,
MZF1, PLP1, SVEP1, POLR1C, ALCAM, QTRT1, CITED4, JAG1, MMP3, ABCB1, AKR1D1, ADH1C, RHEB, PRKAA1, FLCN, SLC25A18, NUCLEOLIN, RELA, ZNHIT3, USB1, SON, UCN, APC, COX4I2, HDAC6,
CALU, C3, TRIOBP, MPZ, LMNB2, PPP2R1B, LPL, H2AX, NECTIN2, FXN, ZAP70, CHI3L1, PTHLH, PADI2, GFRA1, KCNA1, DLX4, CD40, AASDHPPT, NCF4, FHL1, UCP2, CDK9, CCNT1, MT-ND4,
MAPK13, THBD, TRPC1, KIF22, BCL2L11, TJP1, OCRL, TYMS, TBPL2, DUX4L1, CTNS, PTK2, AMACR, INF2, CSF2, KCNA2, C4A, IDO1, CRYBB1, FGF3, ARR3, SLC30A8, TSHZ3, NRAS, MYH3,
KMT5A, PLG, MAPK14, SLC25A26, FGF7, FSHR, SLC25A14, MT2A, GHR, F2R, MTOR, MUC16, GJB1, C5, HOXA4, RNF14, CYLD, LAMA1, SNCB, RBP1, ALOX5AP, ACAT1, DSCAM, CHST6, RFC1,
SEPTIN9, ATF3, APOB, ADD1, HGD, CAMSAP1, NFE2, TCIRG1, CD80, SGK1, PBRM1, KIF2C, SLC26A4, PCNA, RPGR, ANKRD42, DLEU1, MAPT, MUC2, ADRB1, KCNK18, HMBS, CCNA2, SOAT1, UNC119,
DDR2, AHI1, ALDH7A1, ACE, DMPK, MIR195, NAPSA, DHX9, NOS1, ALG8, MIR99A, APBA3, MTCH2, MICB, SLC25A40, NEWENTRY, PML, FOXP3, CD4, CCDC88A, IFI16, STK11, IL11, MIR17, SEC23B,
NANOG, PAX5, ALAS2, EIF2AK2, SQSTM1, TACSTD2, FURIN, LGALS9, ADRA1A, SH3TC2, LHFPL1, NR4A1, KRT8, NPPB, ADAM33, RIPK1, VDR, SMN1, ADM, TNFRSF1B, SLC25A4, NOX1, KIR2DS2, MIR342, GH1,
DLG1, DYNLRB1, SNAP23, PON2, IL17A, CYP2D6, ESX1, NOTCH2, CHKB, DYRK1A, GPNMB, ABCC4, S100A7, KLK3, GABRA2, LUZP4, DTNBP1, PDCD1LG2, HSPA1A, SLC25A52, SLC25A17, PROC, IKBKG, AIMP1, CASQ2,
ANGPT2, COLEC11, SERPINB3, MTTP, CALB2, CCL3, SLC25A2, RHOA, CCL5, PICK1, MAPK3, MS4A1, CD24, WT1, CLDN7, BOLA2, CPS1, TOP2A, TMPRSS2, MIR208A, SLC25A30, DEFB4A, FZD4, TXNDC5, GUCY2C,
TGIF1, GABARAPL2, OPRL1, DSCAML1, POLG, GYPC, TPD52, XCL1, BECN1, DPY30, CYP4V2, PSIP1, PTGS2, MAT1A, SOCS3, SIX2, TNFAIP3, RTN3, UGT2B10, KIF2A, COL11A1, ZNF148, CRHR1, CD19, GREB1,
PLTP, MIR20A, PLEC, PDE5A, XRCC1, CA9, EPM2A, KIF21A, SLC2A11, DPYSL2, HBB, NT5C3A, GHRHR, BCL2L1, BIRC7, APAF1, P3H2, MEFV, LIF, TRPV6, DMRT1, SLC29A4, ITLN1, CD33, TNFSF11,
WFDC2, DHRS4, HABP2, ANO1, ID4, RIGI, SMR3A, PRDM1, PDHA1, SDHC, PROS1, TNFSF13B, CNP, IBD5, RAPH1, TOR1A, SLC25A31, AQP7, GATM, RLN2, DICER1, BAP1, TSC1, PI4KA, SLC26A2,
MAGT1, SLC25A44, GALNT13, HSF4, APEX1, FNTA, THY1, PTGES3, PRKCG, DMD, TNFRSF11B, ABCC1, WNK1, C4B, TGFBR1, CHM, LPAR6, DCLRE1C, KLRB1, RASL11B, RALBP1, EZH2, WFS1, CACNA1S, TNNT3,
EGFL7, CCKBR, SAA1, TGFB3, KIR3DL1, PDE1C, GJB4, CD244, SSTR5, RRAS2, HLF, HTR3B, MYB, JAK2, PPP3CA, GSTT1, NOS2, APOBEC3A, CD300A, SLC25A45, POLH, WNT1, CTNND1, DPP8, GNLY,
CHRM1, MEN1, PMS2, SLC2A1, IL5, OCLN, SH2D1A, TMSB4X, RDH10, CR1, FPR2, MIR221, TNFRSF1A, SPINK1, SLC28A2, MAFB, PPARA, HLA-B, ADAMTS13, RMRP, FOLR2, ADRB3, TMEM216, GPT, JAG2,
ITGA9, CEACAM6, SEMA3F, KCNJ11, HPSE, CSTA, AAAS, FHIT, FAS, EN1, CCND1, HNRNPD, CD1D, DUOX1, TGFB2, TUBB, LAT, KIF5A, G6PD, FECH, AP4M1, UTS2R, DDC, POU5F1, BCHE,
SDHD, APOC3, NEU3, PTPN1, KCNN4, HRH2, GJB6, CHAT, UNC5B, PRKAA2, CLPB, CBLIF, LAMA3, TLR6, TMC1, NEDD4, CA2, MCCC2, PDE4D, ID2, NAIP, FABP4, TIMELESS, PRSS1, SOX17,
EIF2AK3, NR0B1, NQO1, ALX4, ANKH, CALB1, NBN, FGFR3, RAET1E, AVP, BRD7, EEF1A2, ARL6IP5, PRKCA, GTF2B, SSTR1, NECTIN3, TIMP1, CHRNB2, HMGB1, MEG3, FLNC, CBS, EGF, CFTR,
SMC1A, EDN1, RNPEPL1, COL8A2, TNS3, GPR143, CASR, SRD5A2, ACVR2B, TAP2, SACK1H, SALL1, ARF6, MIR129-2, PABPN1, NSDHL, DLEU2, NPY, TLR10, CD47, LPA, NEUROD1, GRIK2, NCR2, BCL2L2,
TSN, LDLRAP1, GCK, SLC46A2, AOC1, PLD2, SRPK1, PRKAR1A, HES5, COL5A1, UMOD, LTBR, SLC10A2, SRC, SLC25A33, STMN1, SGK3, PDGFRB, SLC25A28, IRF5, HOXA9, GPR18, SLC25A19, KCNJ10, CTLA4,
TET3, PLIN4, CRAT, BCCIP, TLR8, POLN, SFRP1, SLC25A6, SLC4A1, AQP5, IL10, IGF2, SIL1, MT1A, CCL26, ITPA, GGT1, AGR2, IL15RA, MST1R, BAG4, CD79A, GADD45A, CDCP1, CAPN3,
CD36, PSEN1, RECK, SERPINE2, NFKB2, S100A4, TIMP3, BMP6, BUB1, HPRT1, RABL6, ASPM, TGFA, SLC1A3, HCRTR1, BIRC3, MIR100, EDNRB, FGG, HSP90AB1, TWIST1, HMGCL, GLO1, MPST, C9orf72,
BEX2, GFAP, SLC25A24, LTF, AZF1, VHL, CRYBA1, IDE, KIF15, PTGDR2, ZFYVE26, P2RY2, MCCC1, CD151, POLR2B, EPB41L3, LYVE1, GATA3, MTNR1B, RPE65, COL7A1, MSH2, MIR146A, U2AF1, TLR3,
IRF3, AKR1C1, ARID5B, SPTB, SCGB1D4, PDK2, BCL2, IGF2BP3, NTN1, MYOT, LDLR, CFLAR, PNLIP, FGFR2, HPGD, FERMT2, JAK1, MDM2, CD28, ADH4, GDNF, MLC1, TOM1L1, PAX7, RS1,
AGT, ITGA3, FOLR1, MIR126, DUSP7, GNB3, POLR1D, CEBPE, ADCYAP1, AGTR1, ATP1A2, IRF4, ERBB2, DPP10, RARRES2, HDAC1, NTRK2, LEPR, SLC29A2, CCN2, BEST1, MAPK10, ITGA2B, SPRY2, LGI1,
KLK7, SLC4A11, FCRL5, PIN1, EGR1, RB1, PLIN3, APOE, CNR2, ASXL1, MYCN, DHCR7, CTSD, FASN, MSTN, IKBKB, ITGB1, GATA5, SPP1, APOD, VWF, TACR3, FGFR1, NPPC, SNCA,
NPAP1, MYT1L, FCRLA, AIRE, GAS1, KCNC4, AHR, PON3, MIR17HG, CD38, LIPA, CARD19, DSG3, CD34, LINGO1, LAMP2, PMM2, FOXL2, MASTL, KCNC1, SATB2, SP140, BRAF, OPRPN, SPRY1,
TPH2, SYP, SHH, NGFR, MPL, RET, COL5A2, LPIN1, ROR2, DNMT3B, SLC25A48, OAZ1, DRD1, EEF2K, CASP3, CYP2R1, ARID3A, SYNGAP1, FAP, MRE11, MIR205, POMGNT1, EMD, ATXN10, PTGES2,
CTNNB1, LRIG1, SLC25A27, NCAM1, SLC19A2, GPR83, OPRM1, FOXP1, ABCC2, CXCL14, FOXA1, CREB3, EPB41, SLC6A4, TCL1A, HOXA10, KCNQ2, CLEC4M, PIM2, RDH12, MCAM, PITX3, IRAK4, VEGFC, CAT,
VCAM1, POLR3A, CT45A1, WWP2, MIR204, FAAH, PRL, FLT1, STOM, ADORA2A, TNFRSF13C, GCKR, NR3C1, AVPR1A, NPHS1, AGGF1, NR1H3, LMBR1, PRH1, ASNS, RLN1, PCDH15, BMP7, CORT, HNF4A,
PLIN2, ATP1A3, NPM1, S100A12, PTN, REV3L, VIM, SLC29A1, NSD2, ARX, TTR, KDM2A, SIRPA, ZEB2, MTHFD1, FGF1, PAH, PPP1R13B, LCT, SPANXB1, SLC25A3, ALDH1L2, TP53, IL21, POLR3G,
PCSK5, STIM1, PLCZ1, COMP, YY1, RUNX1, ORM1, SLC25A37, COL11A2, LRRK2, HOXD3, MUM1, CIP2A, KRIT1, STAT4, TP73, BLM, KMT2C, DNM1, IL17F, CSF3, SDHB, NOD2, ETS1, BCR,
BAX, XRCC5, CCR2, UCP3, IL13, MIR128-2, MIR196A2, TXNIP, SLC40A1, DST, LIM2, MIR106A, BCL2L13, NSD1, SLC7A5, MAF, SLC6A3, UNC93B1, F3, CYP2C19, CDH2, MTDH, HOXB6, PTX3, COL2A1,
KRAS, P2RX1, HLA-G, EGFR, AFP, NOTCH3, LOXL1, ASF1A, RAB25, SLC25A16, ICAM1, HLCS, CAV1, CDH5, OXA1L, GATA6, CEBPA, MUC1, CDKN1B, ERC2, MASP1, PKD2L1, TNFRSF10A, IAPP, SP3,
LATS1, CD55, IVD, PLIN1, FCER1A, BDH2, DNMT3A, PRPS1, VCAN, PEX11B, FERMT3, MAL, HLA-DQA2, EFNB2, CD22, DPP4, HILPDA, FTO, DPP9, MKKS, AXIN1, IL15, WWTR1, POLR3B, CTSK,
BAD, APP, SLC25A41, C1QC, EPAS1, CRP, VIP, FGF2, SLC25A10, AXIN2, MYH2, KMT2A, DSC2, HSP90AA1, ARSB, YWHAG, RXRA, SEMA3D, TAP1, HACE1, FOXP2, PER1, SLC33A1, MBNL1, IL1RAPL1,
CPOX, S100A13, KL, WNK4, F10, MSI2, ACACA, MIR133B, DCAF17, IRF7, SLC25A21, PRKCD, KCNC2, CD300LB, ANGPTL8, CDC42, GSTA2, MIR495, AMER1, PTGDS, CDX4, BHLHE40, HADHB, TKT, SRSF2,
EHMT2, CYP17A1, WASF1, IFNAR1, EDN3, CRABP2, CCND2, PPIA, CHRNA4, SECISBP2L, TGM1, SLC2A9, IKZF1, DLC1, VKORC1, TCOF1, KCNE1, CD207, MIR329-1, CDSN, SPG11, SLX4, TRAF7, NFE2L2, BACE2,
WNT4, CAMSAP2, PTGIR, TYMP, CXCR2, HOXA@, DNASE1L2, SMARCA4, WAS, SLC25A51, SEMA4D, BST2, P2RY12, ABCA4, PROP1, PKP2, F7, TCF3, MLH1, SCN5A, SH3PXD2A, PRKCB, ETS2, CYP1A1, TSLP,
SETD2, ABL1, HR, BBC3, LIN28B, DEFA1, DCAF1, MLLT10, BAALC, MFN2, NPPA, FLT3, GATA4, MEIS1, RARA, MDK, ESR2, GCH1, ATG4A, STK32B, ADRA1B, UPB1, FGF10, GNAS, OPA1,
SETBP1, PHLPP1, BDNF, CREBBP, SPATS2L, WNK3, PF4, IL23A, ALK, CXCL11, ZIC2, CALHM1, OGN, PERP, GBA1, FXR2, GSK3B, ALDH2, TNF, PPP1R3B, PAX3, PHOX2B, PTPA, EIF6, INHBA,
NR2C1, RNASEK, KRT12, DLL1, UCHL1, LAMB2, PTEN, DRD5, SELP, CEP290, MAP3K5, COL1A1, MSN, MAF1, NR2C2, MOK, FN1, HYCC1, SFRP2, AMH, CXCR3, TXN2, DSPP, SREBF1, TNFRSF10B,
RPS14, HLA-E, TP53BP2, IRAK1, LMNA, ID3, KIR2DL3, SOX3, THAP1, LYL1, CCL4, SULT1A3, LTC4S, PDPN, IRF1, HTT, RPS19, CCL11, PAX8, CLN3, WBP1L, XRCC4, FAM167A, TIAM2, DBH,
HTR2A, GJB3, EYS, DAPK1, IGF1R, ANOS1, HBA1, PIK3CG, PDGFRA, CR2, ASS1, PTH, ANTXR1, IRF6, TPP2, MAGEC2, CFH, ARFGEF2, OXCT1, MIR200C, WWOX, SLC25A15, DTX3L, SIRT3, APLF,
RAD50, ACTG1, SETX, DNASE1, SNAP25, RLS4, PLCE1, DSG2, TERT, MUC5AC, DAG1, SFTPB, KCNH2, GAD1, ANXA2, ANKK1, FGF9, POMT2, CADM1, GAD2, STX16, NPHS2, RASSF10, PRKG1, PSMB9,
DFFB, MPG, AK1, WNT3, HMGA2, TARDBP, STAT1, FLNB, CHGB, CHST3, SELE, IGFBP2, CACNA1C, TLR7, GSTP1, THBS2, KRT9, RALA, CDC73, FOXC2, TECTA, RDX, PTPN22, SLC45A2, DNM3,
GRIN1, BBS12, E2F3, NTRK3, LGR5, CYP2B6, APOA5, TNNI2, UBE3A, SH3KBP1, IL12RB1, HBEGF, POMT1, GGCX, RYR3, CCL20, LCK, SLC3A1, DIO2, POLR1B, GCG, AGMO, SLC25A22, SLC22A1, GOSR2,
CBR1, TXN, BOLA3, LRIG2, HES1, HOXC4, APOH, ABCA3, EFTUD2, SFTPC, ROR1, CTBP2, PCSK9, TPMT, CDKN1C, PIEZO1, SLPI, PYCARD, AXL, CDKN1A, SYK, KCNV2, UBC, H1-3, NKX2-5,
PARP1, BIRC2, ATG4B, PTPRR, ABCA12, TP63, TMEM18, FREM2, IL1B, SLC25A29, PRDM9, SAMD9, RUVBL1, TES, BRD2, PCSK7, MDM4, NLRP3, FKRP, TMEM126A, CDX2, MYBBP1A, ADRA2A, ADAT3, LRPAP1,
TNFRSF6B, SORT1, TMED2, HTR3A, TGFBR3, HOXA5, DIO1, RPA1, BIRC5, TET2, GJB2, HJV, ADAM12, LCN2, CARD9, NTS, SPAST, SLC17A5, SLC25A34, STX6, SLC25A38, EMILIN1, SEMA3A, NFATC1, RGS4,
RARB, MSH6, SOD2, GLI1, DGCR2, RXRG, CCND3, S100A9, SAMHD1, FXYD3, UGT1A1, STAT3, THBS1, TSC2, EXT2, ASH1L, GREM1, SDC1, CHEK2, RNASE3, SCTR, DNASE1L1, PNPLA3, FTL, MMACHC,
CDKN2B-AS1, HOXB13, TGM6, STAT5B, CACNA1A, PCBP1, MYC, ERC1, CYP2E1, ENDOG, KLRK1, TACR1, ITGB2, SERPINB10, RAPSN, GHSR, PRRT2, DCD, PLXDC1, GRIP1, MGMT, HIF3A, KDR, TSHB, SIAE,
GPER1, IDH1, COL4A3, KRT20, BSG, GOLM1, HRH3, RPL5, NF2, LYST, ATL1, CASP8AP2, ERVW-1, NR2E3, NAA40, SPDEF, GPX1, SLC25A1, PSORS1C1, HLA-DPB1, PTPN5, PICALM, ENTPD1, LRP2, ROS1,
SLC23A2, RAD9A, TBP, GSTA1, MAP1LC3A, NKX2-1, GALNT1, PDCD1, SPAM1, CSE1L, HSPA4, QSOX2, OGG1, C1QB, SFN, LTA, CRLF2, TNFSF14, UTP4, F5, ARHGDIA, KCNMA1, REV1, CBL, CYP2A13,
GNA15, PDE3A, SH3BP2, ZEB1, TUBA1A, MIR200B, SLC25A11, CD40LG, XRCC3, HHEX, DRD4, GRN, SCEL, YWHAB, RP1, SLC25A39, KRT17, MMP8, PTP4A1, PHB1, AQP1, ACTN1, PTGS1, RTN4, SELL,
SNCG, CDKN2A, PTGER1, TCF7L2, PTPN11, TSHR, SYNM, SAFB, SERPINA1, CLCN1, MUC4, PRDX1, HLA-DRB3, TYR, GRIA3, FSCN1, GRIA1, TFRC, CYP1B1, PGGT1B, MIR21, SCN3B, MARK4, LBX1, COL1A2,
CALD1, IL12B, UTRN, CLEC16A, LRP1, MIR454, S100P, CALCA, ADRA2B, PPP1R13L, AKT3, UGT1A, CREM, TAC1, EPCAM, M6PR, CXADR, IL1RN, PRF1, NFKB1, ZBTB33, DSP, SLC25A53, DCN, YY2,
NEUROG3, PPP1CC, PLCB2, EZR, AGTRAP, CALR, PECAM1, WDR81, CYP21A2, BRAP, F11, BBS2, PSEN2, BRCA1, ERRFI1, HGF, CEACAM8, ZFP36, HTRA3, KCNH6, GRIN3A, SGK2, SMUG1, CD300E, FABP2,
NES, SLC26A9, DAZ3, CD86, FGFR4, S1PR3, CCDC116, ALB, PAK6, DOCK8, DAXX, MMP7, NR1H2, PMP22, LIMS1, TPM1, GCLC, HLA-C, NR4A2, TREX1, LRRC8A, CD68, SERPINB4, GABRR1, BMP2,
CCR5, ESR1, HNF1B, FASLG, SFTPD, PCBP2, CFI, LMNB1, TFE3, MTIF2, ETFDH, TBL1XR1, CD44, HLA-F, DES, BID, H1-1, OGT, STX3, DYSF, CD200, CCR6, MMP2, S100A1, SPRR3,
SLC25A20, DYNLL1

Gene list: all
When the disease process is confined to a mass lesion with no or minimal evidence of blood and less than 25% marrow involvement, the diagnosis is lymphoblastic lymphoma; with blood and greater than 25% marrow involvement, ALL is the appropriate term.. Leukemia with an acute onset, characterized by the presence of lymphoblasts in the bone marrow and the peripheral blood. It includes the acute B lymphoblastic leukemia and acute T lymphoblastic leukemia.|A neoplasm characterized by abnormalities of the lymphoid cell precursors leading to excessive lymphoblasts in the marrow and other organs. It is the most common cancer in children and accounts for the vast majority of all childhood leukemias.|A leukemia/lymphoma found predominately in children and adolescents and characterized by a high number of lymphoblasts and solid tumor lesions. Frequent sites involve LYMPH NODES, skin, and bones. It most commonly presents as leukemia.|Leukemia with an acute onset, characterized by the presence of lymphoblasts in the bone marrow and the peripheral blood. It includes the precursor B lymphoblastic leukemia and precursor T lymphoblastic leukemia. (Experimental Factor Ontology, EFO_0000220)
